Organism: Drosophila melanogaster
Source: Alliance of Genome Resources disease annotations
Evidence codes: IEA electronic annotation

Associated genes (131):
- 5-HT1A (5-hydroxytryptamine (serotonin) receptor 1A): implicated via orthology, IEA based on HTR1B (Hsa); IEA based on HTR1A (Hsa), HTR1B (Hsa) | marker via orthology, IEA based on HTR1A (Hsa)
- 5-HT1B (5-hydroxytryptamine (serotonin) receptor 1B): implicated via orthology, IEA based on HTR1B (Hsa); IEA based on HTR1A (Hsa), HTR1B (Hsa) | marker via orthology, IEA based on HTR1A (Hsa)
- 5-HT2B (5-hydroxytryptamine (serotonin) receptor 2B): implicated via orthology, IEA based on HTR2A (Hsa); IEA based on HTR2A (Hsa), Htr2a (Rno) | marker via orthology, IEA based on Htr2a (Rno)
- Acbp1 (Acyl-CoA binding protein 1): implicated via orthology, IEA based on DBI (Hsa)
- Acbp2 (Acyl-CoA binding protein 2): implicated via orthology, IEA based on DBI (Hsa)
- Acbp3 (Acyl-CoA binding protein 3): implicated via orthology, IEA based on DBI (Hsa)
- Acbp4 (Acyl-CoA binding protein 4): implicated via orthology, IEA based on DBI (Hsa)
- AGO1 (Argonaute-1): implicated via orthology, IEA based on AGO1 (Hsa), AGO2 (Hsa)
- Akt (Akt kinase): implicated via orthology, IEA based on Akt1 (Rno)
- Aldh (Aldehyde dehydrogenase): implicated via orthology, IEA based on ALDH2 (Hsa)
- Alk (Anaplastic lymphoma kinase): implicated via orthology, IEA based on ALK (Hsa)
- alpha-Est3 (alpha-Esterase-3): marker via orthology, IEA based on CES1 (Hsa)
- alpha-Est4 (alpha-Esterase-4): marker via orthology, IEA based on CES1 (Hsa)
- alpha-Est5 (alpha-Esterase-5): marker via orthology, IEA based on CES1 (Hsa)
- Appl (beta amyloid protein precursor-like): marker via orthology, IEA based on App (Rno)
- Arr1 (Arrestin 1): marker via orthology, IEA based on Arrb2 (Rno)
- Arr2 (Arrestin 2): marker via orthology, IEA based on Arrb2 (Rno)
- ARY (Aldo-keto reductase on Y): implicated via orthology, IEA based on AKR1C3 (Hsa)
- AstC-R2 (Allatostatin C receptor 2): implicated via orthology, IEA based on OPRM1 (Hsa); IEA based on OPRD1 (Hsa), OPRK1 (Hsa), OPRM1 (Hsa), Oprl1 (Rno); IEA based on Oprl1 (Rno) | marker via orthology, IEA based on OPRK1 (Hsa), Oprk1 (Rno)
- byn (brachyenteron): implicated via orthology, IEA based on TBX19 (Hsa)
- Ca-alpha1D (Ca[2+]-channel protein alpha[[1]] subunit D): marker via orthology, IEA based on Cacna1c (Rno)
- Cam (Calmodulin): implicated via orthology, IEA based on Calm1 (Rno), Calm2 (Rno), Calm3 (Rno)
- capu (cappuccino): implicated via orthology, IEA based on FMN1 (Hsa)
- CG10863 (uncharacterized protein): implicated via orthology, IEA based on AKR1C3 (Hsa)
- CG17636 (uncharacterized protein): marker via orthology, IEA based on Ggt1 (Rno)
- CG31294 (uncharacterized protein): implicated via orthology, IEA based on TTC12 (Hsa)
- CG32683 (uncharacterized protein): marker via orthology, IEA based on Arrb2 (Rno)
- CG34274 (uncharacterized protein): implicated via orthology, IEA based on TTC12 (Hsa)
- CG34297 (uncharacterized protein): implicated via orthology, IEA based on TTC12 (Hsa)
- CG41520 (uncharacterized protein): implicated via orthology, IEA based on ANGPT1 (Hsa)
- CG4757 (uncharacterized protein): marker via orthology, IEA based on CES1 (Hsa)
- CG4829 (uncharacterized protein): marker via orthology, IEA based on Ggt1 (Rno)
- CG6800 (uncharacterized protein): implicated via orthology, IEA based on CDK20 (Hsa)
- CG6980 (uncharacterized protein): implicated via orthology, IEA based on TTC12 (Hsa)
- CG7655 (uncharacterized protein): implicated via orthology, IEA based on NRM (Hsa)
- CG7882 (uncharacterized protein): implicated via orthology, IEA based on Slc2a1 (Rno)
- CG8916 (uncharacterized protein): implicated via orthology, IEA based on GABRA2 (Hsa); IEA based on GABRG2 (Hsa)
- CG9436 (uncharacterized protein): implicated via orthology, IEA based on AKR1C3 (Hsa)
- cin (cinnamon): marker via orthology, IEA based on Gphn (Rno)
- clt (cricklet): marker via orthology, IEA based on CES1 (Hsa)
- CrebB (Cyclic-AMP response element binding protein B): marker via orthology, IEA based on Creb1 (Rno) | implicated via orthology, IEA based on CREB1 (Hsa), Creb1 (Rno)
- cyc (cycle): implicated via orthology, IEA based on BMAL1 (Hsa), BMAL2 (Hsa)
- Cyp18a1 (Cytochrome P450 18a1): marker via orthology, IEA based on CYP2C9 (Hsa), CYP2D6 (Hsa)
- Cyp303a1 (Cytochrome P450 303a1): implicated via orthology, IEA based on Cyp2e1 (Rno) | marker via orthology, IEA based on CYP2C9 (Hsa)
- Cyp304a1 (Cytochrome P450 304a1): implicated via orthology, IEA based on Cyp2e1 (Rno) | marker via orthology, IEA based on CYP2C9 (Hsa)
- Cyp305a1 (Cytochrome P450 305a1): marker via orthology, IEA based on CYP2C9 (Hsa) | implicated via orthology, IEA based on Cyp2e1 (Rno)
- Cyp6a13 (Cytochrome P450 6a13): implicated via orthology, IEA based on Cyp3a23-3a1 (Rno)
- Cyp6a14 (Cytochrome P450 6a14): implicated via orthology, IEA based on Cyp3a2 (Rno), Cyp3a23-3a1 (Rno)
- Cyp6a16 (Cytochrome P450 6a16): implicated via orthology, IEA based on Cyp3a2 (Rno), Cyp3a23-3a1 (Rno)
- Cyp6a17 (Cytochrome P450 6a17): implicated via orthology, IEA based on Cyp3a2 (Rno), Cyp3a23-3a1 (Rno)
- Cyp6a18 (Cytochrome P450 6a18): implicated via orthology, IEA based on Cyp3a23-3a1 (Rno)
- Cyp6a19 (Cytochrome P450 6a19): implicated via orthology, IEA based on Cyp3a2 (Rno), Cyp3a23-3a1 (Rno)
- Cyp6a20 (Cytochrome P450 6a20): implicated via orthology, IEA based on Cyp3a2 (Rno), Cyp3a23-3a1 (Rno)
- Cyp6a21 (Cytochrome P450 6a21): implicated via orthology, IEA based on Cyp3a2 (Rno), Cyp3a23-3a1 (Rno)
- Cyp6a22 (Cytochrome P450 6a22): implicated via orthology, IEA based on Cyp3a2 (Rno), Cyp3a23-3a1 (Rno)
- Cyp6a23 (Cytochrome P450 6a23): implicated via orthology, IEA based on Cyp3a2 (Rno), Cyp3a23-3a1 (Rno)
- Cyp6a8 (Cytochrome P450 6a8): implicated via orthology, IEA based on Cyp3a2 (Rno), Cyp3a23-3a1 (Rno)
- Cyp6a9 (Cytochrome P450 6a9): implicated via orthology, IEA based on Cyp3a2 (Rno), Cyp3a23-3a1 (Rno)
- Cyp6d4 (Cytochrome P450 6d4): implicated via orthology, IEA based on Cyp3a2 (Rno), Cyp3a23-3a1 (Rno)
- Cyp6d5 (Cytochrome P450 6d5): implicated via orthology, IEA based on Cyp3a2 (Rno), Cyp3a23-3a1 (Rno)
- Cyp6g1 (Cytochrome P450 6g1): implicated via orthology, IEA based on Cyp3a2 (Rno), Cyp3a23-3a1 (Rno)
- Cyp6g2 (Cytochrome P450 6g2): implicated via orthology, IEA based on Cyp3a23-3a1 (Rno)
- Cyp6w1 (Cytochrome P450 6w1): implicated via orthology, IEA based on Cyp3a2 (Rno), Cyp3a23-3a1 (Rno)
- Cyp9b1 (Cytochrome P450 9b1): implicated via orthology, IEA based on Cyp3a2 (Rno), Cyp3a23-3a1 (Rno)
- Cyp9b2 (Cytochrome P450 9b2): implicated via orthology, IEA based on Cyp3a2 (Rno), Cyp3a23-3a1 (Rno)
- Cyp9c1 (Cytochrome P450 9c1): implicated via orthology, IEA based on Cyp3a2 (Rno), Cyp3a23-3a1 (Rno)
- Cyp9f2 (Cytochrome P450 9f2): implicated via orthology, IEA based on Cyp3a2 (Rno), Cyp3a23-3a1 (Rno)
- Cyp9f3 (Cytochrome P450 9f3): implicated via orthology, IEA based on Cyp3a2 (Rno), Cyp3a23-3a1 (Rno)
- Cyp9h1 (Cytochrome P450 9h1): implicated via orthology, IEA based on Cyp3a2 (Rno), Cyp3a23-3a1 (Rno)
- DAT (Dopamine transporter): implicated via orthology, IEA based on SLC6A2 (Hsa)
- Dif (Dorsal-related immunity factor): implicated via orthology, IEA based on Rela (Rno)
- dl (dorsal): implicated via orthology, IEA based on Rela (Rno)
- dnc (dunce): implicated via orthology, IEA based on PDE4B (Hsa)
- Dop1R1 (Dopamine 1-like receptor 1): implicated via orthology, IEA based on Drd1 (Rno)
- Dop2R (Dopamine 2-like receptor): marker via orthology, IEA based on Drd2 (Rno) | implicated via orthology, IEA based on DRD2 (Hsa)
- Dsp1 (Dorsal switch protein 1): marker via orthology, IEA based on HMGB1 (Hsa)
- E(bx) (Enhancer of bithorax): implicated via orthology, IEA based on BPTF (Hsa)
- Eaat2 (Excitatory amino acid transporter 2): implicated via orthology, IEA based on Slc1a2 (Rno)
- Ent1 (Equilibrative nucleoside transporter 1): implicated via orthology, IEA based on Slc29a1 (Mmu) | marker via orthology, IEA based on Slc29a1 (Rno)
- Est-P (Esterase P): marker via orthology, IEA based on CES1 (Hsa)
- Fas2 (Fasciclin 2): implicated via orthology, IEA based on NCAM1 (Hsa)
- Fdh (Formaldehyde dehydrogenase): implicated via orthology, IEA based on ADH1B (Hsa), ADH1C (Hsa), ADH4 (Hsa)
- Fkbp59 (FK506-binding protein 59kD): implicated via orthology, IEA based on FKBP5 (Hsa) | marker via orthology, IEA based on Fkbp5 (Rno)
- GABA-B-R1 (metabotropic GABA-B receptor subtype 1): implicated via orthology, IEA based on GABBR1 (Hsa), Gabbr1 (Rno); IEA based on GABBR1 (Hsa)
- Gad1 (Glutamic acid decarboxylase 1): implicated via orthology, IEA based on GAD1 (Hsa); IEA based on GAD1 (Hsa), GAD2 (Hsa)
- Gat (GABA transporter): implicated via orthology, IEA based on SLC6A1 (Hsa)
- gb (genderblind): marker via orthology, IEA based on Slc7a11 (Rno)
- Ggt-1 (gamma-glutamyl transpeptidase): marker via orthology, IEA based on Ggt1 (Rno)
- Glut1 (Glucose transporter 1): implicated via orthology, IEA based on Slc2a1 (Rno)
- Grd (Glycine receptor): implicated via orthology, IEA based on GABRA2 (Hsa)
- GstT1 (Glutathione S transferase T1): implicated via orthology, IEA based on GSTT1 (Hsa)
- GstT2 (Glutathione S transferase T2): implicated via orthology, IEA based on GSTT1 (Hsa)
- GstT3 (Glutathione S transferase T3): implicated via orthology, IEA based on GSTT1 (Hsa)
- GstT4 (Glutathione S transferase T4): implicated via orthology, IEA based on GSTT1 (Hsa)
- inaE (inactivation no afterpotential E): marker via orthology, IEA based on Dagla (Rno)
- InR (Insulin-like receptor): implicated, CEA (P{UAS-InR.CA.U}unspecified) PMID:26586826
- Jhedup (Juvenile hormone esterase duplication): marker via orthology, IEA based on CES1 (Hsa)
- kay (kayak): marker via orthology, IEA based on Fos (Rno)
- krz (kurtz): marker via orthology, IEA based on Arrb2 (Rno)
- Lcch3 (Ligand-gated chloride channel homolog 3): implicated via orthology, IEA based on GABRB3 (Hsa)
- nAChRalpha1 (nicotinic Acetylcholine Receptor alpha1): implicated via orthology, IEA based on CHRNB3 (Hsa)
- nAChRalpha3 (nicotinic Acetylcholine Receptor alpha3): implicated via orthology, IEA based on CHRNA3 (Hsa), CHRNB3 (Hsa)
- nAChRalpha4 (nicotinic Acetylcholine Receptor alpha4): implicated via orthology, IEA based on CHRNB3 (Hsa)
- nAChRbeta1 (nicotinic Acetylcholine Receptor beta1): implicated via orthology, IEA based on CHRNB3 (Hsa)
- nAChRbeta2 (nicotinic Acetylcholine Receptor beta2): implicated via orthology, IEA based on CHRNB3 (Hsa)
- NKAIN (Na,K-ATPase Interacting): implicated via orthology, IEA based on NKAIN2 (Hsa)
- Nmdar2 (NMDA receptor 2): implicated via orthology, IEA based on GRIN2A (Hsa)
- Nrx-1 (Neurexin 1): implicated via orthology, IEA based on NRXN3 (Hsa)
- NUCB1 (Nucleobindin 1): marker via orthology, IEA based on Nucb2 (Rno)
- Octalpha2R (alpha2-adrenergic-like octopamine receptor): implicated via orthology, IEA based on ADRA2A (Hsa) | marker via orthology, IEA based on Adra2a (Rno)
- pasha (partner of drosha): implicated via orthology, IEA based on DGCR8 (Hsa)
- per (period): marker via orthology, IEA based on PER2 (Hsa)
- phtm (phantom): implicated via orthology, IEA based on Cyp2e1 (Rno)
- pins (partner of inscuteable): implicated via orthology, IEA based on Gpsm1 (Rno)
- Rdl (Resistant to dieldrin): marker via orthology, IEA based on Gabrd (Rno)
- rl (rolled): implicated via orthology, IEA based on Mapk1 (Rno), Mapk3 (Rno)
- RSG7 (Regulator of G-protein signaling 7): implicated via orthology, IEA based on RGS6 (Hsa)
- S6k (Ribosomal protein S6 kinase): implicated, CEA (P{UAS-S6k.CA.U}unspecified) PMID:26586826
- SecCl (Secretory chloride channel): implicated via orthology, IEA based on HTR3A (Hsa) | marker via orthology, IEA based on HTR3A (Hsa)
- SerT (Serotonin transporter): implicated via orthology, IEA based on SLC6A4 (Hsa)
- Shab (Shaker cognate b): implicated via orthology, IEA based on KCNB2 (Hsa)
- sNPF-R (short neuropeptide F receptor): implicated via orthology, IEA based on NPY2R (Hsa)
- Src42A (Src oncogene at 42A): implicated via orthology, IEA based on FYN (Hsa)
- ss (spineless): marker via orthology, IEA based on AHR (Hsa)
- sut2 (sugar transporter 2): implicated via orthology, IEA based on Slc2a1 (Rno)
- tau (tau): marker via orthology, IEA based on Mapt (Rno)
- Tehao (tehao): marker via orthology, IEA based on TLR2 (Hsa), TLR4 (Hsa)
- TkR99D (Tachykinin-like receptor at 99D): implicated via orthology, IEA based on TACR3 (Hsa)
- Tl (Toll): marker via orthology, IEA based on TLR2 (Hsa), TLR4 (Hsa)
- Toll-9 (Toll-9): marker via orthology, IEA based on TLR2 (Hsa), TLR3 (Hsa)
- Trhn (Tryptophan hydroxylase neuronal): implicated via orthology, IEA based on TPH2 (Hsa)

Disease: alcohol dependence
A substance dependence that is characterized by tolerance, withdrawal symptoms, increasing use, persistent desire to decrease consumption, time spent obtaining or recovering from alcohol caused by a physical and psychological dependence on alcohol.
Identifier: DOID:0050741
Synonyms: alcohol addiction; alcoholism
Parent terms: is a Alcohol-Related Disorders; is a substance dependence
